Organism: Sus scrofa
Source: Gene Ontology annotations
Aspect: molecular function
Evidence codes: IBA biological aspect of ancestor; IEA electronic annotation

Genes annotated directly (4):
- LOC100514009 (histone-lysine N-methyltransferase SETMAR): enables, IEA
- NSD1 (nuclear receptor binding SET domain protein 1): enables, IEA
- NSD2 (nuclear receptor binding SET domain protein 2): enables, IEA
- SMYD3 (SET and MYND domain containing 3): enables, IBA; IEA

GO term: histone H3K36 dimethyltransferase activity
Catalysis of the reaction: L-lysyl36-[histone H3] + 2 S-adenosyl-L-methionine = 2 H+ + N6,N6-dimethyl-L-lysyl36-[histone H3] + 2 S-adenosyl-L-homocysteine. This reaction is the successive addition of two methyl groups to the lysine residue at position 36 of histone H3, producing histone H3K36me2.
Identifier: GO:0140954
Synonyms: histone H3K36 dimethylase activity; histone H3K36 mono/dimethylase activity; histone lysine N-dimethyltransferase activity (H3-K36 specific)
Parent terms: is a histone H3K36 methyltransferase activity
